Compounds and their targets, Probes & Drugs
Organism: Homo sapiens

PD190010: SCN2A (biochemical pActivity 6.0); SCN10A (biochemical pActivity 7.72; cellular pActivity 7.72)
PD190006: SCN2A (biochemical pActivity 6.0); SCN10A (biochemical pActivity 9.0; cellular pActivity 9.0)
PD189181: SCN2A (biochemical pActivity 6.07)
PD189286: SCN2A (biochemical pActivity 6.07; cellular pActivity 6.07); SCN5A (biochemical pActivity 5.39; cellular pActivity 5.39)
PD189169: SCN2A (biochemical pActivity 6.08)
PD189493: SCN2A (biochemical pActivity 6.11)
PD189183: SCN2A (biochemical pActivity 6.14; cellular pActivity 6.14)
PD189159: SCN2A (biochemical pActivity 6.15; cellular pActivity 6.16)
PD189177: SCN2A (biochemical pActivity 6.17)
PD190000: SCN2A (biochemical pActivity 6.17); SCN10A (biochemical pActivity 8.15)
PD189141: SCN2A (biochemical pActivity 6.21)
PD189996: SCN2A (biochemical pActivity 6.33); SCN10A (biochemical pActivity 8.7; cellular pActivity 8.7)
PD189240: SCN2A (biochemical pActivity 6.34)
PD189182: SCN2A (biochemical pActivity 6.37)
PD189985: SCN2A (biochemical pActivity 6.44); SCN10A (biochemical pActivity 8.7; cellular pActivity 8.7)
PD189234: SCN2A (biochemical pActivity 6.47)
PD189760: SCN2A (biochemical pActivity 6.7; cellular pActivity 6.7)
PD182400: SCN2A (biochemical pActivity 6.96); SCN10A (biochemical pActivity 8.7)
PD189977: SCN2A (biochemical pActivity 7.15); SCN10A (biochemical pActivity 7.85)
PD192099: SCN2A (biochemical pActivity 7.18; cellular pActivity 7.58)
PD189157: SCN2A (biochemical pActivity 7.22)
PD189495: SCN2A (biochemical pActivity 7.22)
PD190008: SCN2A (biochemical pActivity 7.3); SCN10A (biochemical pActivity 8.1)
PD189200: SCN2A (biochemical pActivity 7.32; cellular pActivity 7.32); TACR1 (cellular pActivity 9.7)
PD192158: SCN2A (biochemical pActivity 7.79; cellular pActivity 7.46)
PD192121: SCN2A (biochemical pActivity 8.69; cellular pActivity 8.68)
PD192077: SCN2A (biochemical pActivity 9.45; cellular pActivity 9.35)
ELPETRIGINE: SCN2A (blocker; biochemical pActivity 5.22; drug target)
ACONITINE: SCN2A (partial agonist; biochemical pActivity 5.9); SCN5A (partial agonist)
PD191570: SCN3A (biochemical pActivity 4.57)
PD191602: SCN3A (biochemical pActivity 4.57); SCN4A (biochemical pActivity 4.59)
PD191610: SCN3A (biochemical pActivity 4.59)
PD191600: SCN3A (biochemical pActivity 4.59); SCN5A (biochemical pActivity 4.7)
PD191616: SCN3A (biochemical pActivity 4.59); SCN9A (biochemical pActivity 4.74); SCN5A (biochemical pActivity 4.68)
PD191550: SCN3A (biochemical pActivity 4.62); SCN4A (biochemical pActivity 4.8)
PD191566: SCN3A (biochemical pActivity 4.66); SCN4A (biochemical pActivity 4.55)
PD191607: SCN3A (biochemical pActivity 4.7); SCN9A (biochemical pActivity 4.7)
PD191605: SCN3A (biochemical pActivity 4.78); SCN4A (biochemical pActivity 4.82)
PD191593: SCN3A (biochemical pActivity 4.89)
PD190690: SCN3A (biochemical pActivity 7.52; cellular pActivity 7.52)
